DGIdb Drug Targets 2026
Organism: Homo sapiens
Source: Harmonizome
Sets of proteins targeted by drugs by data aggregation

MK-0941: GCK
COMPOUND 28.1 [PMID: 36847646]: TAS2R14
(R,S)-IFENPRODIL: CYP1A2, CYP2D6
[(CH2NH)4,5]SECRETIN: SCTR
MRL-871: RORC
BENZPHETAMINE HYDROCHLORIDE: SLC18A2, SLC6A2
STREPTOMYCIN: EHMT2
  A amino cyclitol glycoside that consists of streptidine having a disaccharyl moiety attached at the 4-position. The parent of the streptomycin class (Chemical Entities of Biological Interest Ontology, CHEBI_17076)
CGP 54626A: CYP1A2
DIHYDROSTREPTOMYCIN SULFATE: MRPL36, RPSA
KITE-585: TNFRSF17
COMPOUND III [PMID: 29351497]: RGS17
GALANIN(1-11): GALR1
BAY-805: USP21
BENZAMIDE: PARG
  An aromatic amide that consists of benzene bearing a single carboxamido substituent. The parent of the class of benzamides. (Chemical Entities of Biological Interest Ontology, CHEBI_28179)
ORN-0829 HYDRATE: HCRTR1, HCRTR2
UCCF-853: CFTR
LAURIC ACID: GPR84
  A straight-chain, twelve-carbon medium-chain saturated fatty acid with strong bactericidal properties; the main fatty acid in coconut oil and palm kernel oil. (Chemical Entities of Biological Interest Ontology, CHEBI_30805)
[125I]SQ-29548: TBXA2R
AZELASTINE: HRH1
  A phthalazine compound having an oxo substituent at the 1-position, a 1-methylazepan-4-yl group at the 2-position and a 4-chlorobenzyl substituent at the 4-position. (Chemical Entities of Biological Interest Ontology, CHEBI_2950)
DI-LEU16-IL2: MS4A1
COPPER CHLORIDE: JUN
ANTISECRETORY FACTOR-ENRICHED EGG YOLK POWDER SUPPLEMENT: SLC12A2
DIPHENYLBORONIC ANHYDRIDE: TRPV1
MK6-83: MCOLN1, MCOLN3
MONOCLONAL ANTIBODY R24: IL2RA
SILDENAFIL CITRATE: PDE5A
GSK-2239633: CCR4
COMPOUND 12E [PMID: 22266036]: GRM1
(S)-23 [PMID: 27933945]: PLA2G7
TOLTERODINE TARTRATE: CHRM2, CHRM3
